Organism: Xenopus laevis
Source: Gene Ontology annotations
Aspect: biological process
Evidence codes: IDA direct assay

Genes annotated directly (2):
- atp1a1.L (ATPase Na+/K+ transporting subunit alpha 1 L homeolog): acts upstream of or within, IDA PMID:19542013
- atp1b1.S (ATPase Na+/K+ transporting subunit beta 1 S homeolog): acts upstream of or within, IDA PMID:19542013

GO term: intracellular sodium ion homeostasis
A homeostatic process involved in the maintenance of a steady state level of sodium ions within a cell.
Identifier: GO:0006883
Synonyms: cellular sodium ion homeostasis
Parent terms: is a intracellular monoatomic cation homeostasis; is a sodium ion homeostasis
